RPS20P14 (Homo sapiens): relations recorded in curated interaction databases

RPS20P14 interacts with TRIM25 (BioGRID) [PMID 29117863].